Disease: lethal congenital contracture syndrome 11
Species: Homo sapiens
Database: Alliance of Genome Resources disease annotations
Description: A lethal congenital contracture syndrome characterized by multiple flexion and extension joint contractures resulting from reduced or absent fetal movements that has material basis in homozygous or compound heterozygous mutation in the GLDN gene on chromosome 15q21.
Identifier: DOID:0061267
Synonyms: LCCS11; lethal congenital contracture arthrogryposis-11
Parent terms: is a lethal congenital contracture syndrome
Evidence codes: IAGP association of genotype and phenotype

Associated genes (1):
- GLDN (gliomedin): implicated, IAGP
